CNS demyelination
Homo sapiens, Human Phenotype Ontology gene annotations

A loss of myelin from nerve fibers in the central nervous system.

Identifier: HP:0007305
Synonyms: Demyelination in central white matter
Parent terms: is a Abnormal CNS myelination
Child terms with annotated genes: Patchy demyelination of subcortical white matter (3); Diffuse demyelination of the cerebral white matter (4); Severe demyelination of the white matter (7); Spinal cord dorsal column hypomyelination (2)

Genes with this phenotype in their diseases (32):
- ABCD1 (ATP binding cassette subfamily D member 1): X-linked cerebral adrenoleukodystrophy (ORPHA:139396, very frequent)
- ACOX1 (acyl-CoA oxidase 1): peroxisomal acyl-CoA oxidase deficiency (OMIM:264470)
- AFG3L2 (AFG3 like matrix AAA peptidase subunit 2): optic atrophy 12 (OMIM:618977, 1/1)
- ALDH3A2 (aldehyde dehydrogenase 3 family member A2): Sjogren-Larsson syndrome (OMIM:270200); Sjögren-Larsson syndrome (ORPHA:816, frequent)
- ASPA (aspartoacylase): Canavan disease (OMIM:271900)
- CSF1R (colony stimulating factor 1 receptor): leukoencephalopathy, diffuse hereditary, with spheroids 1 (OMIM:221820)
- CYP27A1 (cytochrome P450 family 27 subfamily A member 1): Cerebrotendinous xanthomatosis (ORPHA:909, occasional)
- EIF2B1 (eukaryotic translation initiation factor 2B subunit alpha): leukoencephalopathy with vanishing white matter 1 (OMIM:603896)
- ERCC6 (ERCC excision repair 6, chromatin remodeling factor): cerebrooculofacioskeletal syndrome 1 (OMIM:214150, 2/3)
- GALC (galactosylceramidase): Krabbe disease (OMIM:245200, 5/22); Adult Krabbe disease (ORPHA:206448, frequent)
- GLS (glutaminase): developmental and epileptic encephalopathy, 71 (OMIM:618328, 1/3)
- HLA-DQB1 (major histocompatibility complex, class II, DQ beta 1): multiple sclerosis (OMIM:126200)
- HLA-DRB1 (major histocompatibility complex, class II, DR beta 1): multiple sclerosis (OMIM:126200)
- INSR (insulin receptor): Rabson-Mendenhall syndrome (ORPHA:769, occasional)
- JKAMP (JNK1/MAPK8 associated membrane protein): neurodevelopmental disorder with seizures and impaired intellectual and language development (OMIM:621533, 1/13)
- LRPPRC (leucine rich pentatricopeptide repeat containing): congenital lactic acidosis, Saguenay-Lac-Saint-Jean type (OMIM:220111)
- MAT1A (methionine adenosyltransferase 1A): methionine adenosyltransferase deficiency (OMIM:250850)
- MRPL39 (mitochondrial ribosomal protein L39): combined oxidative phosphorylation deficiency 59 (OMIM:620646, 1/3)
- MTTP (microsomal triglyceride transfer protein): abetalipoproteinemia (OMIM:200100)
- NDUFAF4 (NADH:ubiquinone oxidoreductase complex assembly factor 4): mitochondrial complex I deficiency, nuclear type 15 (OMIM:618237, 1/1)
- PDYN (prodynorphin): spinocerebellar ataxia type 23 (OMIM:610245)
- PEX19 (peroxisomal biogenesis factor 19): peroxisome biogenesis disorder 12A (Zellweger) (OMIM:614886)
- PPFIBP1 (PPFIB scaffold protein 1): neurodevelopmental disorder with seizures, microcephaly, and brain abnormalities (OMIM:620024, 3/3)
- PRF1 (perforin 1): familial hemophagocytic lymphohistiocytosis 2 (OMIM:603553, 1/1)
- PSAP (prosaposin): metachromatic leukodystrophy due to saposin B deficiency (OMIM:249900); combined PSAP deficiency (OMIM:611721)
- PTBP1 (polypyrimidine tract binding protein 1): STAD syndrome (OMIM:621495, 1/1)
- RERE (arginine-glutamic acid dipeptide repeats): RERE-related neurodevelopmental syndrome (ORPHA:494344, occasional)
- SUMF1 (sulfatase modifying factor 1): mucosulfatidosis (OMIM:272200)
- TEFM (transcription elongation factor, mitochondrial): combined oxidative phosphorylation deficiency 58 (OMIM:620451, 2/2)
- TNR (tenascin R): neurodevelopmental disorder, nonprogressive, with spasticity and transient opisthotonus (OMIM:619653, 1/1)
- TREM2 (triggering receptor expressed on myeloid cells 2): polycystic lipomembranous osteodysplasia with sclerosing leukoencephalopathy 2 (OMIM:618193)
- TREX1 (three prime repair exonuclease 1): Aicardi-Goutieres syndrome 1 (OMIM:225750, 1/1)

Further genes annotated to more specific terms (13):
L2HGDH ATXN2 PYCR2 ERCC8 ADAT3 PIGG PRPS1 TRMT10A ERCC1 PPP1R15B GFAP MMACHC HTRA1
